platelet dense granule membrane
Homo sapiens, Gene Ontology annotations

The lipid bilayer surrounding the platelet dense granule.

Identifier: GO:0031088
Parent terms: is a secretory granule membrane; part of platelet dense granule
Aspect: cellular component
Evidence codes: IDA direct assay; TAS traceable author statement

Genes annotated directly (6):
- ABCC4 (ATP binding cassette subfamily C member 4 (PEL blood group)): located in, IDA PMID:15297306; TAS
- CD63 (CD63 molecule): located in, TAS
- ITPR1 (inositol 1,4,5-trisphosphate receptor type 1): located in, IDA PMID:10828023
- LAMP2 (lysosome associated membrane protein 2): located in, IDA PMID:15297306; TAS
- RAB27B (RAB27B, member RAS oncogene family): located in, TAS
- SELP (selectin P): located in, TAS
